Organism: Homo sapiens
Source: GeneSigDB
Tissue: Colon
Study organism: Human
Platform: Custom cDNA Array
Source paper: PMID 11906190, Table2a-21

Genes (61):
- AAAS (aladin WD repeat nucleoporin)
- ACTN4 (actinin alpha 4)
- AIM2 (absent in melanoma 2)
- ARL4D (ARF like GTPase 4D)
- ATN1 (atrophin 1)
- BANF1 (barrier to autointegration nuclear assembly factor 1)
- CAND1 (cullin associated and neddylation dissociated 1)
- CAV1 (caveolin 1)
- CAVIN3 (caveolae associated protein 3)
- CCDC124 (coiled-coil domain containing 124)
- CCDC167 (coiled-coil domain containing 167)
- CFL1 (cofilin 1)
- CHPF (chondroitin polymerizing factor)
- CSN3 (casein kappa)
- CUL7 (cullin 7)
- DCXR (dicarbonyl and L-xylulose reductase)
- DPEP3 (dipeptidase 3)
- ECEL1 (endothelin converting enzyme like 1)
- EEF1D (eukaryotic translation elongation factor 1 delta)
- ENOX1 (ecto-NOX disulfide-thiol exchanger 1)
- FA2H (fatty acid 2-hydroxylase)
- FASN (fatty acid synthase)
- FIS1 (fission, mitochondrial 1)
- FIZ1 (FLT3 interacting zinc finger 1)
- FURIN (furin, paired basic amino acid cleaving enzyme)
- G6PD (glucose-6-phosphate dehydrogenase)
- HSPBP1 (HSPA (Hsp70) binding protein 1)
- IFITM2 (interferon induced transmembrane protein 2)
- IGFBP4 (insulin like growth factor binding protein 4)
- IMPDH1 (inosine monophosphate dehydrogenase 1)
- ITPRIP (inositol 1,4,5-trisphosphate receptor interacting protein)
- LILRB5 (leukocyte immunoglobulin like receptor B5)
- LSS (lanosterol synthase)
- MRPL23 (mitochondrial ribosomal protein L23)
- MRPL4 (mitochondrial ribosomal protein L4)
- NDUFA1 (NADH:ubiquinone oxidoreductase subunit A1)
- NES (nestin)
- NFKBIB (NFKB inhibitor beta)
- NOL4 (nucleolar protein 4)
- NOP10 (NOP10 ribonucleoprotein)
- P3H1 (prolyl 3-hydroxylase 1)
- PCED1A (PC-esterase domain containing 1A)
- PIGC (phosphatidylinositol glycan anchor biosynthesis class C)
- R3HDM4 (R3H domain containing 4)
- RAB1B (RAB1B, member RAS oncogene family)
- RAB3A (RAB3A, member RAS oncogene family)
- RBM4 (RNA binding motif protein 4)
- SELENOW (selenoprotein W)
- SLC75A1 (solute carrier family 75 member 1)
- SPMIP5 (sperm microtubule inner protein 5)
- TIMM13 (translocase of inner mitochondrial membrane 13)
- TOMM40 (translocase of outer mitochondrial membrane 40)
- TPST1 (tyrosylprotein sulfotransferase 1)
- TRIM28 (tripartite motif containing 28)
- TRMT2A (tRNA methyltransferase 2A)
- TSC22D4 (TSC22 domain family member 4)
- TTYH3 (tweety family member 3)
- VMA21 (vacuolar ATPase assembly factor VMA21)
- VRK3 (VRK serine/threonine kinase 3)
- WWC1 (WW and C2 domain containing 1)
- ZNF703 (zinc finger protein 703)

Signature: Colon_Iizaka02_68genes
TABLE 2a-2 List of Up-Regulated Genes by Aspirin in SW480 and SW948  but Not in SNU-C4 * Unknown genes contain genes such as ESTs and hypothetical proteins  whose function is unclear.
